Phenotype: lethal (part 10 of 15)
Species: Drosophila melanogaster
Database: FlyBase phenotype annotations (phenotypic class, or the anatomical structure affected)
Description: A phenotype of a population that is the death of all animals in that population at some stage or stages prior to becoming a mature adult, where mature is defined as after adult stage A3 (FBdv:00006012).
Identifier: FBcv:0000351
Parent terms: is a increased mortality during development
Child terms with annotated genes: lethal - all die before end of P-stage (2703)
Aspect: phenotypic class
Further genes annotated only to more specific terms: 1184

Genes whose perturbation gives this phenotype, continued:
- l(1)G0062: l(1)G0062<G0062> (larval stage); l(1)G0062<G0062> (prepupal stage); l(1)G0062<G0062> (recessive); 2 more
- l(2)SH1142: l(2)SH1142<SH1142> (recessive)
- l(2)SH0287: l(2)SH0287<SH0287> (recessive)
- nab: nab<A23> (recessive); nab<G26> (recessive); nab<SH143> (recessive); 2 more
- l(3)S110408: l(3)S110408<S110408> (recessive) PMID:9409831
- l(2)06935: l(2)06935<06935> (recessive)
- l(3)tk11 (lethal (3) tk11): l(3)tk11<tk11> (recessive)
- l(2)SH1061: l(2)SH1061<SH1061> (recessive)
- CG7065: CG7065<A>
- l(2)SH1454: l(2)SH1454<SH1454> (recessive)
- l(2)SH0721: l(2)SH0721<SH0721> (recessive)
- l(1)ESHS34: l(1)ESHS34<1> (recessive) PMID:3923338
- l(2)32Aa: l(2)32Aa<unspecified> (recessive) PMID:8514131
- l(1)1Bm: l(1)1Bm<8-12-2> (recessive)
- l(3)SH016: l(3)SH016<SH016> (recessive)
- l(2)SH1760: l(2)SH1760<SH1760> (recessive)
- l(3)S041303: l(3)S041303<S041303> (recessive)
- gevuinanut: gevuinanut<46.3> PMID:23450845
- l(2)SH1091: l(2)SH1091<SH1091> (recessive)
- l(2)PC4-H: l(2)PC4-H<236> (recessive)
- 2L2983: 2L2983<2L2983> (recessive) PMID:17603108
- l(1)14Ag: l(1)14Ag<EM4> (recessive) PMID:8943042; l(1)14Ag<EM4> (recessive); l(1)14Ag<EM2> (recessive) PMID:8943042; 13 more
- E(gl)2D: E(gl)2D<SC1> (recessive) PMID:8846898
- l(3)C79: l(3)C79<C79> (recessive) PMID:16749923
- X-28-2: X-28-2<X-28-2> (recessive); X-28-2<X-28-2> (embryonic stage, germline clone, recessive, rescuable maternal effect)
- l(1)296-15: l(1)296-15<1> (recessive) PMID:17246887
- l(2)SH1499: l(2)SH1499<SH1499> (recessive)
- l(3)R12: l(3)R12<1> (recessive) PMID:109841
- l(2)SH1833: l(2)SH1833<SH1833> (recessive)
- sr (stripe): sr<408> PMID:2492244; sr<100.23> (recessive); sr<254> PMID:2492244; 16 more
- l(1)B64.2 (lethal (1) B64.2): l(1)B64.2<D27.1> (recessive) PMID:1379333; l(1)B64.2<B64.2> (recessive) PMID:1379333; l(1)B64.2<D24.5> (recessive) PMID:1379333
- l(3)06142b: l(3)06142b<06142b> (recessive) PMID:10471706
- l(3)S005818: l(3)S005818<S005818> (recessive)
- l(1)7Do: l(1)7Do<1> (recessive) PMID:3923338
- l(3)S144507a: l(3)S144507a<S144507a> (recessive) PMID:9409831
- ocm: ocm<L1658N> (female, recessive) PMID:20537125; ocm<38> (female, recessive) PMID:20537125; ocm<P1198Z> (female, recessive) PMID:20537125; 3 more
- l(2)W7: l(2)W7<unspecified> (recessive) PMID:10498683
- sah (sahnehaeubchen): sah<2L-230-32> (recessive); sah<2L-230-32> (embryonic stage, germline clone, non-rescuable maternal effect, recessive)
- l(3)95BCc: l(3)95BCc<F10.1> (recessive)
- nut: nut<29.4> PMID:23450845; nut<16.1> PMID:23450845
- l(2)24EFf: l(2)24EFf<1> (recessive)
- l(1)TK125: l(1)TK125<1> (recessive) PMID:1516819
- l(3)SH019: l(3)SH019<SH019> (recessive)
- l(1)20Ad: l(1)20Ad<1> (recessive) PMID:97511
- l(2)31Cb: l(2)31Cb<unspecified> (recessive) PMID:8514131
- l(3)S113105 (lethal (3) S113105): l(3)S113105<S113105> (recessive)
- l(2)38EFc: l(2)38EFc<9> (recessive) PMID:9649534
- l(2)42Bg: l(2)42Bg<1DA> (recessive)
- Gart: Gart<7> (recessive) PMID:2108904; Gart<8> (recessive) PMID:2108904; Gart<4> (recessive) PMID:2108904; 6 more
- l(2)k15817: l(2)k15817<k15817> (recessive) PMID:10471706; l(2)k15817<k15817> (recessive)
- Su(z)12 (Su(z)12): Su(z)12<4> (recessive) PMID:9836641; Su(z)12<2> (recessive) PMID:9836641; Su(z)12<5> (recessive) PMID:9836641; 1 more
- Vc: Vc<1> (recessive)
- l(3)03644: l(3)03644<03644> (recessive) PMID:10471706
- fs(2)A11: fs(2)A11<7-496> (maternal effect, recessive) PMID:4363796
- l(3)M256 (lethal (3) M256): l(3)M256<M256> (recessive) PMID:7635283
- l(1)TK116: l(1)TK116<1> (recessive) PMID:1516819
- l(2)k14039: l(2)k14039<k14039> (recessive) PMID:9491068
- l(2)k08317: l(2)k08317<k08317> (recessive)
- mei-41: mei-41<D18> (rescuable maternal effect); mei-41<13-1272> (rescuable maternal effect); mei-41<12C-20> (rescuable maternal effect); 2 more
- Srp54k: Srp54k<01418> (recessive); Srp54k<01418> (recessive) PMID:10471706
- l(3)S049413b: l(3)S049413b<S049413b> (recessive) PMID:9409831
- l(2)SH2232: l(2)SH2232<SH2232> (recessive)
- l(2)SH1445: l(2)SH1445<SH1445> (recessive)
- Fum1: Fum1<G0290> (larval stage); Fum1<G0290> (embryonic stage); Fum1<G0255> (recessive); 1 more
- l(3)S059416: l(3)S059416<S059416> (recessive)
- aspn: aspn<1> (recessive) PMID:16415365
- l(2)ch: l(2)ch<ch> (recessive) PMID:7646885
- l(2)SH0692: l(2)SH0692<SH0692> (recessive)
- l(2)39ADa: l(2)39ADa<B819> PMID:17249097
- HnRNP-K: HnRNP-K<GTD74-310-1> (recessive) PMID:11156992; HnRNP-K<k08305> (recessive) PMID:11102372; HnRNP-K<unspecified> (recessive) PMID:10523673; 2 more
- l(1)L12: l(1)L12<1> (recessive)
- l(2)SH2045: l(2)SH2045<SH2045> (recessive)
- Chi: Chi<k04405> (recessive); Chi<e5.5> (recessive) PMID:18689881; Chi<k04405> (recessive) PMID:9491068; 2 more
- pix: pix<3c2> (recessive) PMID:15998720; pix<3c3> (recessive) PMID:15998720
- Vps60: Vps60<d08528-f02548> PMID:24762813
- mul: mul<EF406> (recessive) PMID:2499512; mul<4> (recessive) PMID:3923338; mul<3> (recessive) PMID:3923338
- l(3)S097907a: l(3)S097907a<S097907a> (larval stage, recessive) PMID:9409831; l(3)S097907a<S142910a> (recessive) PMID:9409831; l(3)S097907a<S097907a> (recessive); 5 more
- l(3)05471: l(3)05471<05471> (recessive) PMID:9584098
- l(4)102CDf: l(4)102CDf<1> (recessive) PMID:14170379; l(4)102CDf<4> (recessive) PMID:5569209; l(4)102CDf<1> (recessive) PMID:5569209; 2 more
- Gcn5: Gcn5<Q186st> (recessive) PMID:16135811; Gcn5<ΔT280-F285> (recessive) PMID:16135811
- Atg9: Atg9<Gal4KO> PMID:29144896; Atg9<d51> (recessive) PMID:29144896
- l(3)OL61: l(3)OL61<OL61> (recessive) PMID:16749923
- l(2)SH2307: l(2)SH2307<SH2307> (recessive)
- l(3)S085706: l(3)S085706<S085706> (recessive) PMID:9409831
- l(3)S023434b: l(3)S023434b<S023434b> (recessive) PMID:9409831
- l(2)SH1125: l(2)SH1125<SH1125> (recessive)
- l(3)S119005: l(3)S119005<S119005> (recessive)
- Sema1a (Semaphorin 1a): Sema1a<k03509> (recessive) PMID:10471706; Sema1a<k13702> (recessive) PMID:10471706; Sema1a<MI00031> PMID:25824290
- l(1)ESHS19 (lethal (1) ESHS19): l(1)ESHS19<1> (recessive) PMID:3923338
- sds22: sds22<PB1173> PMID:19228425
- Mipp2: Mipp2<G0050> (recessive); Mipp2<G0303> (recessive)
- l(2)55Da: l(2)55Da<411-1> (recessive) PMID:8582613
- l(2)60A-F (lethal (2) 60A-F): l(2)60A-F<unspecified> (recessive) PMID:10353905
- l(2)SH0710: l(2)SH0710<SH0710> (recessive)
- nudE: nudE<39A> PMID:25908857; nudE<39A> (pupal stage, recessive) PMID:19417004; nudE<39A> (recessive, third instar larval stage) PMID:19417004
- l(2)k06918: l(2)k06918<k06918> (recessive)
- l(1)11P11: l(1)11P11<1> (recessive) PMID:2499512
- l(3)S134612b: l(3)S134612b<S134612b> (recessive) PMID:9409831
- l(1)D47.6: l(1)D47.6<D47.6> (recessive) PMID:1379333
- l(1)1PP18: l(1)1PP18<1> (recessive) PMID:2499512; l(1)1PP18<1> (germline clone, recessive, rescuable maternal effect) PMID:2499512
- hb: hb<ts1> (maternal effect, heat sensitive) PMID:3100363; hb<Sxl.Pe> (female) PMID:7823955; hb<D1> (recessive) PMID:28305293
- lin-52: lin-52<93> (larval stage) PMID:22688510; lin-52<93> (embryonic stage, germline clone, maternal effect) PMID:22688510
- l(2)SH0470: l(2)SH0470<SH0470> (recessive)
- MED17: MED17<s2956> (recessive) PMID:10471706; MED17<s2956> (recessive)
- l(2)45As: l(2)45As<1> (recessive) PMID:11973305
- E(sina)46C: E(sina)46C<M1> (recessive) PMID:7972125
- l(2)31Ee: l(2)31Ee<unspecified> (recessive) PMID:8514131
- l(3)89Bq: l(3)89Bq<1> (recessive) PMID:8807299; l(3)89Bq<2> (recessive) PMID:8807299
- l(3)S026430: l(3)S026430<S026430> (recessive); l(3)S026430<S026430> (adult stage, recessive) PMID:9409831
- RpS2: RpS2<k06507a> (recessive) PMID:10471706; RpS2<k06507a> (recessive); RpS2<CB02294> PMID:17194782; 4 more
- l(3)S096511: l(3)S096511<S096511> (recessive) PMID:9409831
- hard-boiled: hard-boiled<46-6> (recessive) PMID:12930750; hard-boiled<52-22> (recessive) PMID:12930750; hard-boiled<32-3> (recessive) PMID:12930750
- l(2)R209: l(2)R209<R209> (recessive) PMID:10581287
- Gnf1: Gnf1<e1> (recessive); Gnf1<E2> (recessive)
- l(2)KC-E: l(2)KC-E<EMS81a> (recessive); l(2)KC-E<EMS95> (recessive)
- Snap25: Snap25<53> (recessive) PMID:12242238; Snap25<22> (recessive) PMID:12242238; Snap25<27> (recessive) PMID:12242238; 10 more
- Mybbp1A: Mybbp1A<4> (recessive) PMID:6408464; Mybbp1A<3> (recessive) PMID:6408464; Mybbp1A<7> (recessive) PMID:2503417
- l(3)ry102: l(3)ry102<1> (recessive) PMID:1849859
- l(1)16Fb: l(1)16Fb<1> (dominant, non-rescuable maternal effect) PMID:2116353; l(1)16Fb<2> PMID:2116353
- l(1)4Ca: l(1)4Ca<2-30> (recessive); l(1)4Ca<3-77> (recessive)
- l(3)77CDj: l(3)77CDj<Q4> (recessive) PMID:10581285
- l(3)neo8: l(3)neo8<1> (recessive) PMID:2830671; l(3)neo8<1> (recessive) PMID:10471706
- l(2)SH1016: l(2)SH1016<SH1016> (recessive)
- Spl: Spl<ts> (heat sensitive)
- Rm62: Rm62<D> (recessive) PMID:8001783; Rm62<E> (recessive) PMID:8001783; Rm62<Dem> (recessive) PMID:8001783; 15 more
- ER3-2: ER3-2<XE-2551> (recessive) PMID:8722784; ER3-2<XE-2795> (recessive) PMID:8722784
- l(1)3ABb: l(1)3ABb<1200C6> (recessive) PMID:1996129
- l(?)rO127: l(?)rO127<rO127> (recessive) PMID:8798144
- l(3)S084805: l(3)S084805<S084805> (recessive); l(3)S084805<S084805> (recessive) PMID:9409831
- l(1)3At: l(1)3At<PG150> (recessive) PMID:11744370
- l(3)72Fc: l(3)72Fc<53> (recessive)
- l(1)3Ap: l(1)3Ap<1200D2b> (recessive) PMID:1996129
- 2L2526: 2L2526<2L2526> (recessive) PMID:17603107
- l(3)92Aa: l(3)92Aa<5> (recessive) PMID:17246393; l(3)92Aa<6> (recessive) PMID:17246393; l(3)92Aa<4> (recessive) PMID:17246393; 2 more
- Zfrp8: Zfrp8<k13705> (recessive) PMID:9491068; Zfrp8<k13705> (recessive) PMID:10471706; Zfrp8<SM206> PMID:12653959
- 2L3569: 2L3569<2L3569> (recessive) PMID:17603107
- l(2)SH0577: l(2)SH0577<SH0577> (recessive)
- ple: ple<3> (heat sensitive); ple<KOGal4> PMID:30799021; ple<GG31> (recessive) PMID:7828848; 2 more
- l(2)31Eu: l(2)31Eu<unspecified> (recessive) PMID:8514131
- l(3)93Dh: l(3)93Dh<2> (recessive) PMID:17246190; l(3)93Dh<1> (recessive) PMID:17246190
- l(1)4Da: l(1)4Da<17-108> (recessive)
- l(3)C109: l(3)C109<C109> (recessive) PMID:9331349
- l(2)SH0479: l(2)SH0479<SH0479> (recessive)
- l(2)43Bb: l(2)43Bb<04614a> (recessive) PMID:10471706; l(2)43Bb<04614a> (recessive)
- l(3)S008806b: l(3)S008806b<S008806b> (recessive) PMID:9409831
- Pi3K92E: Pi3K92E<A> (recessive) PMID:10508611; Pi3K92E<unspecified> PMID:12163412; Pi3K92E<A> PMID:17041587
- l(3)S073615: l(3)S073615<S073615> (recessive)
- l(3)98Dc: l(3)98Dc<SH2> (recessive); l(3)98Dc<M318> (recessive); l(3)98Dc<CD1> (recessive)
- l(3)S004209b: l(3)S004209b<S004209b> (recessive)
- l(2)SH1519: l(2)SH1519<SH1519> (recessive)
- Dfd: Dfd<3> (recessive, heat sensitive) PMID:3109984; Dfd<13> (recessive, heat sensitive) PMID:9310327; Dfd<3> (recessive, heat sensitive) PMID:9310327; 21 more
- l(2)32Ab: l(2)32Ab<unspecified> (recessive) PMID:8514131
- Tps1 (Trehalose-6-phosphate synthase 1): Tps1<k08903> (recessive) PMID:10471706; Tps1<k08903> (recessive) PMID:9491068
- Sc2: Tecr<A4> (recessive) PMID:10978288; Tecr<E15> (recessive) PMID:10978288; Tecr<05634> (recessive) PMID:10978288; 4 more
- l(1)G0096: l(1)G0096<G0096> (pharate adult stage); l(1)G0096<G0096> (pupal stage)
- l(3)66EFd: l(3)66EFd<L4> (recessive)
- gish: gish<04895> (recessive) PMID:23797108
- l(2)SH0228: l(2)SH0228<SH0228> (recessive)
- BubR1: BubR1<k03113> (recessive) PMID:10471706; BubR1<k03113> (recessive) PMID:10402457; BubR1<k03113> (recessive) PMID:9491068; 3 more
- Pex1: Pex1<s4868> (recessive); Pex1<s4868> (recessive) PMID:10471706; Pex1<s4868> PMID:19933170; 3 more
- l(3)84Da: l(3)84Da<2> PMID:1901816; l(3)84Da<1> PMID:1901816
- l(2)SH2013: l(2)SH2013<SH2013> (recessive)
- l(3)S096611: l(3)S096611<S096611> (recessive)
- l(1)6Dd: l(1)6Dd<7> (recessive) PMID:2499512
- l(1)G0143: l(1)G0143<G0143> (recessive)
- MagR: MagR<G0136> (recessive); MagR<G0136> (prepupal stage); MagR<G0136> (larval stage); 1 more
- l(1)G0212: l(1)G0212<G0212> (recessive)
- Dscam1: Dscam1<1> (recessive); Dscam1<MI02321-GFSTF.1> PMID:25824290; Dscam1<C16-1> (recessive) PMID:15339648; 7 more
- l(2)k11303: l(2)k11303<k11303> (recessive) PMID:10471706; l(2)k11303<k11303> (recessive)
- l(2)SH2285: l(2)SH2285<SH2285> (recessive)
- PCNA: PCNA<D-1368> (cold sensitive) PMID:7907981; PCNA<B1> (recessive, heat sensitive) PMID:10747065; PCNA<B1> (recessive, heat sensitive) PMID:9491395; 35 more
- l(3)S011302: l(3)S011302<S011302> (recessive) PMID:9409831
- l(2)SH0260: l(2)SH0260<SH0260> (recessive)
- Ent2: Ent2<2> (recessive, third instar larval stage) PMID:20371825; Ent2<1> (recessive, third instar larval stage) PMID:20371825; Ent2<2> (P-stage, recessive) PMID:20371825; 1 more
- Poxn (Pox neuro): Poxn<hs.sev> (recessive) PMID:7555735
- heca (headcase): heca<Fus-6> (recessive); heca<Fus-6> (recessive) PMID:9531534; heca<MI00406> PMID:25824290
- l(1)13Fd: l(1)13Fd<EM39> (recessive) PMID:8943042; l(1)13Fd<EM39> (recessive); l(1)13Fd<EM32> (recessive); 5 more
- lqf (liquid facets): lqf<bE25> (recessive) PMID:9332974; lqf<bE248> (recessive) PMID:10725248; lqf<AG> (recessive) PMID:10725248; 6 more
- l(2)SH1996: l(2)SH1996<SH1996> (recessive)
- l(1)9Ec: l(1)9Ec<1> (recessive) PMID:3080355; l(1)9Ec<1> (recessive) PMID:17246184; l(1)9Ec<3> (recessive) PMID:17246184; 3 more
- l(1)TK214: l(1)TK214<1> (recessive) PMID:1516819
- l(1)10Bh: l(1)10Bh<1>
- Mtp (Microsomal triacylglycerol transfer protein): Mtp<2L4501> (recessive) PMID:17603107; Mtp<2L3637> (recessive) PMID:17603107
- ash2: ash2<S112411> PMID:12068954; ash2<12> (recessive) PMID:8889525; ash2<3> (recessive) PMID:8889525; 4 more
- bsk: bsk<1> PMID:25710168
- l(3)68Ad: l(3)68Ad<2> (recessive) PMID:3082712; l(3)68Ad<3> (recessive) PMID:3082712; l(3)68Ad<4> (recessive) PMID:3082712
- l(1)G0254: l(1)G0254<G0254> (recessive)
- beat-Ia: beat-Ia<1> (recessive) PMID:8513498; beat-Ia<C163> (recessive); beat-Ia<2> (recessive) PMID:8513498; 1 more
- l(2)SH0203: l(2)SH0203<SH0203> (recessive)
- RFeSP: RFeSP<k11704> (recessive) PMID:10471706; RFeSP<k11704> (recessive); RFeSP<M73> (recessive)
- pav: pav<M547> (recessive) PMID:8060613; pav<963> (recessive) PMID:15744048; pav<M187> (recessive) PMID:8060613; 9 more
- peb: peb<3> (recessive); peb<PG37> (recessive) PMID:11744370; peb<2> (recessive); 5 more
- l(2)DTS513: l(2)DTS513<1> (dominant, heat sensitive)
- l(1)9PP12: l(1)9PP12<1> (recessive) PMID:2499512; l(1)9PP12<1> (germline clone, maternal effect, recessive) PMID:2499512
- l(3)S049514: l(3)S049514<S049514> (recessive) PMID:9409831
- l(3)87Ee (lethal (3) 87Ee): l(3)87Ee<3>; l(3)87Ee<7>; l(3)87Ee<8>; 6 more
- l(2)SH1397: l(2)SH1397<SH1397> (recessive)
- l(1)14DEa: l(1)14DEa<1> (recessive) PMID:6096206
- l(2)AR-49 (lethal (2) AR-49): l(2)AR-49<AR-49>
- l(3)S148907: l(3)S148907<S148907> (recessive); l(3)S148907<S148907> (recessive) PMID:9409831
- wake: wake<16-1> (recessive) PMID:26131556; wake<66-7> (recessive) PMID:26131556; wake<48-17> (recessive) PMID:26131556; 1 more
- drosha: drosha<Q884X> (recessive) PMID:22540035; drosha<Q938X> (recessive) PMID:22540035; drosha<W1123X> (recessive) PMID:22540035; 1 more
- l(2)gl: l(2)gl<4> (somatic clone) PMID:17947427; l(2)gl<ts2> (heat sensitive); l(2)gl<ts3> (heat sensitive); 27 more
- l(2)k16005: l(2)k16005<k16005> (recessive) PMID:9491068
- E(sda)I: E(sda)I<I> (recessive) PMID:12454073
- l(3)76BDd: l(3)76BDd<3> (recessive) PMID:9836641; l(3)76BDd<2> (recessive); l(3)76BDd<4> (recessive) PMID:9836641
- l(3)88EFa: l(3)88EFa<20> (recessive) PMID:1655566
- LamC: LamC<EX265> (recessive) PMID:15965247; LamC<EX296> (recessive) PMID:15965247; LamC<hs.PS> (heat sensitive) PMID:10222127; 6 more
- Rab30 (Rab30): Rab30<Gal4-KO> (parental effect) PMID:33666175
- HUWE1: HUWE1<B> PMID:30261639
- l(1)10Bb (lethal (1) 10Bb): l(1)10Bb<1>; l(1)10Bb<G0169> (recessive); l(1)10Bb<4> PMID:6479445
- Nle: Nle<k13714> (recessive) PMID:10471706
- l(2)SH1469: l(2)SH1469<SH1469> (recessive)
- Bre1: Bre1<01640> (recessive) PMID:10471706; Bre1<01640> (recessive); Bre1<01640> PMID:15691768
- l(3)100CDa: l(3)100CDa<126M19> (recessive) PMID:8582613
- l(1)MZ3: l(1)MZ3<1> (recessive)
- btsz: btsz<J5-2> (germline clone) PMID:16862128; btsz<J5-2> PMID:16862128; btsz<10418> (recessive) PMID:10471706
- 2L3179: 2L3179<2L3179> (recessive) PMID:17603107; 2L3179<2L3179> (recessive) PMID:17603108
- crm: crm<M37> (recessive) PMID:6415474; crm<m45> (recessive) PMID:166020; crm<9> (maternal effect) PMID:6479445; 6 more
- l(1)302-11: l(1)302-11<1> (recessive) PMID:17246887
- l(2)05337: l(2)05337<05337> (recessive)
- l(3)82Da: l(3)82Da<C809> (recessive); l(3)82Da<l15> (recessive)
- l(1)ESHS6: l(1)ESHS6<1> (recessive) PMID:3923338
- B52: B52<28> PMID:31292260; B52<s2249> (recessive); B52<s2249> (recessive) PMID:10471706; 1 more
- l(2)SH1024: l(2)SH1024<SH1024> (recessive)
- CG7231: CG7231<DG01605> (recessive) PMID:16951053; CG7231<KG04307> (recessive) PMID:16951053
- l(3)J1: l(3)J1<J1> (recessive) PMID:14573476
- 5SrRNA: 5SrRNA<03068> (recessive) PMID:10471706
- Lar: Lar<5.5> (recessive) PMID:8598047; Lar<13.2> (recessive) PMID:8598047; Lar<5.2> (recessive) PMID:8598047; 2 more
- l(1)TK219: l(1)TK219<1> (recessive) PMID:1516819
- l(2)k07245: l(2)k07245<k07245> PMID:18796536; l(2)k07245<k07245> PMID:10471707; l(2)k07245<k07245> (recessive)
- Cat: Cat<CC00907> PMID:17194782; Cat<n1> (recessive) PMID:8349109; Cat<n4> (recessive) PMID:8349109
- Mmp2: Mmp2<k00613> (recessive) PMID:9491068; Mmp2<k00604> (recessive) PMID:9491068; Mmp2<k00604> (recessive) PMID:10471706; 9 more
- swm: swm<37Dh-1> (recessive) PMID:826448; swm<F11> PMID:18245841; swm<unspecified> (recessive) PMID:9000053; 5 more
- l(2)SH0880: l(2)SH0880<SH0880> (recessive)
- Lkb1: Lkb1<315> (recessive) PMID:17507418; Lkb1<4A4-2> (recessive) PMID:12540903; Lkb1<4B1-11> (recessive) PMID:12540903; 2 more
- l(2)SH0521: l(2)SH0521<SH0521> (recessive)
- Su(ro[DOM])345: Su(ro<DOM>)345<345> (somatic clone) PMID:11063695; Su(ro<DOM>)345<617> (recessive) PMID:11063695; Su(ro<DOM>)345<345> (recessive) PMID:11063695; 1 more
- l(1)G0199: l(1)G0199<G0199> (recessive)
- l(2)SH2166: l(2)SH2166<SH2166> (recessive)
- atx: atx<G1> (recessive, rescuable maternal effect) PMID:7854313
- l(2)SH1211: l(2)SH1211<SH1211> (recessive)
- l(2)SH0235: l(2)SH0235<SH0235> (recessive)
- Met: Met<153> (recessive) PMID:7579570
- l(2)SA: l(2)SA<unspecified> (recessive)
- Pabp2: Pabp2<01> (recessive); Pabp2<55> (first instar larval stage, recessive) PMID:16198293; Pabp2<EP2264> (first instar larval stage, recessive) PMID:16198293
- Vha26: Vha26<CC01380> PMID:17194782
- foxo: foxo<TM.UAS> PMID:12908874
- l(3)neo38: l(3)neo38<1> (recessive) PMID:10471706; l(3)neo38<1> (recessive) PMID:2830671
- l(2)SH0413: l(2)SH0413<SH0413> (recessive)
- eas: eas<PL103> (recessive) PMID:11744370; eas<PL48> (recessive) PMID:11744370
- if (inflated): if<2B1> (recessive) PMID:9539430; if<K13> (recessive) PMID:8898242; if<k27e> (recessive) PMID:8674437; 9 more
- l(2)SH2044: l(2)SH2044<SH2044> (recessive)
- l(4)102EFf: l(4)102EFf<3> (recessive) PMID:5569209; l(4)102EFf<7> (recessive) PMID:5569209; l(4)102EFf<4> (recessive) PMID:5569209; 5 more
- l(1)3Ag: l(1)3Ag<3> (recessive) PMID:4373306; l(1)3Ag<1> (recessive) PMID:166020; l(1)3Ag<1> (recessive) PMID:17246119; 8 more
- l(2)k00607: l(2)k00607<k00607> (recessive) PMID:9491068
- l(1)815-22: l(1)815-22<815-22> (recessive)
- Snoo: Snoo<EX71B> (recessive) PMID:16951053; Snoo<EX4B> (recessive) PMID:16951053; Snoo<SH1402> (recessive); 5 more
- l(2)W13: l(2)W13<unspecified> (recessive) PMID:10498683
- l(3)96Ff: l(3)96Ff<2> PMID:17246426; l(3)96Ff<1> PMID:17246426; l(3)96Ff<4> PMID:17246426; 1 more
- E(Sev-CycE)E44: E(Sev-CycE)E44<E44> (recessive) PMID:10790398
- eIF2α: eIF2α<G0272> (recessive); eIF2α<G0272> (pupal stage); eIF2α<HD.hs> (heat sensitive) PMID:9495316; 1 more
- E(sina)1: E(sina)1<D1> (recessive) PMID:7972125
- tara: tara<1> (recessive) PMID:11861561; tara<05584> (recessive); tara<R108> (recessive) PMID:11861561; 14 more
- l(2)PGM-45: l(2)PGM-45<1> (recessive) PMID:9286681
- Non2: Non2<CB02937> PMID:17194782
- Pect: Pect<102> PMID:33064773; Pect<29> PMID:33064773; Pect<omb362> (recessive) PMID:30737130; 1 more
- l(1)G0221: l(1)G0221<G0221> (recessive)
- ras: ras<l20> (recessive) PMID:17246184; ras<l20> (recessive) PMID:3080355; ras<G0380b> (recessive); 44 more
- PGAP5: PGAP5<MB11752> PMID:23250212
- l(2)46Dg: l(2)46Dg<2891> PMID:8056304; l(2)46Dg<987> PMID:8056304
- l(3)87Df: l(3)87Df<l3> PMID:24429107; l(3)87Df<2> (recessive) PMID:1648000; l(3)87Df<2> (recessive); 11 more
- l(2)SH0644: l(2)SH0644<SH0644> (recessive)
- l(2)SH2120: l(2)SH2120<SH2120> (recessive)
- l(3)H67: l(3)H67<J2> (recessive) PMID:16749923; l(3)H67<H67> (recessive) PMID:16749923
- l(2)03845: l(2)03845<03845> (recessive)
- l(2)k08931: l(2)k08931<k08931> (recessive)
- E(sina)4: E(sina)4<K5> (recessive) PMID:7972125
- CG4281: CG4281<PL1> (recessive) PMID:11744370; CG4281<PG13> (recessive) PMID:11744370
- Spt6: Spt6<PL83> (recessive) PMID:11744370; Spt6<G0063> (recessive)
- Dhc64C (Dynein heavy chain 64C): Dhc64C<4-22> (recessive) PMID:8849893; Dhc64C<5-6> (recessive) PMID:8849893; Dhc64C<6-6> (recessive) PMID:8849893; 27 more
- Hk: Hk<SK1> (recessive) PMID:7729592
- l(3)j1B8: l(3)j1B8<j1B8> (recessive)
- shn: shn<rP005> (recessive); shn<05595> (recessive); shn<04738> (recessive) PMID:10471706; 6 more
- sens: sens<unspecified> PMID:17138868; sens<E53> (recessive); sens<M256> (recessive) PMID:8060613; 9 more
- kto: kto<1> (recessive) PMID:3141923
- l(3)S030901b: l(3)S030901b<S030901b> (recessive) PMID:9409831
- l(3)S074706: l(3)S074706<S074706> (recessive)
- Ptp69D: Ptp69D<13> (recessive, heat sensitive) PMID:12807778; Ptp69D<12> (recessive, heat sensitive) PMID:12807778; Ptp69D<22> (recessive, heat sensitive) PMID:12807778; 14 more
- l(2)SH0806: l(2)SH0806<SH0806> (recessive)
- bowl: bowl<L26> (recessive) PMID:8458574; bowl<4> (recessive) PMID:8670819; bowl<6> (recessive) PMID:8670819; 2 more
- l(2)SH0678: l(2)SH0678<SH0678> (recessive)
- l(2)k03003: l(2)k03003<k03003> (recessive) PMID:10471706; l(2)k03003<k03003> (recessive)
- l(2)k03501: l(2)k03501<k03501> (recessive) PMID:9491068
- dlg1: dlg1<6> (recessive); dlg1<6> (recessive) PMID:2471660; dlg1<6> (recessive) PMID:9334318; 39 more
- l(3)S066003: l(3)S066003<S066003> (recessive) PMID:9409831
- CG14207: CG14207<CB02069> PMID:17194782
- l(1)G0191: l(1)G0191<G0191> (recessive)
- l(3)S020202: l(3)S020202<S020202> (recessive); l(3)S020202<S020202> (recessive) PMID:9409831
- l(2)SH2334: l(2)SH2334<SH2334> (recessive)
- S(Sev-CycE)D30: S(Sev-CycE)D30<D30> (recessive) PMID:10790398
- l(3)SH081: l(3)SH081<SH081> (recessive)
- row: row<CB05336> PMID:17194782
- l(2)SH1337: l(2)SH1337<SH1337> (recessive)
- zpg (zero population growth): zpg<LA00675> (recessive)
- l(2)SH0848: l(2)SH0848<SH0848> (recessive)
- l(1)BP: l(1)BP<1> (recessive) PMID:8223268
- l(2)a4: l(2)a4<a4> PMID:11156991
- l(2)k09624 (lethal (2) k09624): l(2)k09624<k09624> (recessive)
- Ulp1: Ulp1<PL46> (recessive) PMID:11744370; Ulp1<PG161> (recessive) PMID:11744370; Ulp1<PL47#1> (recessive) PMID:11744370
- l(2)SH0727: l(2)SH0727<SH0727> (recessive)
- Cyp18a1: Cyp18a1<null748> (recessive) PMID:20932968; Cyp18a1<null644> (P-stage, recessive) PMID:20932968; Cyp18a1<null644> (adult stage, recessive) PMID:20932968
- l(2)SH2221: l(2)SH2221<SH2221> (recessive)
- l(2)23AB7: l(2)23AB7<AD26> PMID:8100740
- Ance: Ance<MI05748> PMID:25824290
- l(2)28Bc: l(2)28Bc<1> (recessive) PMID:2108904
- l(3)L6241: l(3)L6241<L6241> (recessive) PMID:10471706; l(3)L6241<L6241> (recessive)
- ed: ed<lF20> (recessive) PMID:8458574; ed<lF20> (recessive) PMID:14623820; ed<lH5> (recessive) PMID:8458574; 11 more
- asl: asl<2> (recessive) PMID:9700163; asl<2> (recessive) PMID:10620808
- vri: vri<KG01220> PMID:12835382; vri<KG03762> PMID:12835382; vri<k05901> PMID:33364582; 3 more
- l(3)S024506: l(3)S024506<S024506> (recessive)
- l(1)11Dc (lethal (1) 11Dc): l(1)11Dc<1> (adult stage, recessive) PMID:2499512; l(1)11Dc<1> (pupal stage, recessive) PMID:2499512
- l(3)S091709: l(3)S091709<S091709> (recessive) PMID:9409831
- l(2)49Fb: l(2)49Fb<5> (recessive) PMID:9668104; l(2)49Fb<2> (recessive) PMID:3143621; l(2)49Fb<3> (recessive) PMID:3143621
- l(3)66EFb: l(3)66EFb<L1> (recessive)
- l(2)SH0715: l(2)SH0715<SH0715> (recessive)
- l(1)G0090: l(1)G0090<G0090> (recessive)
- cv-c: cv-c<06951> (recessive) PMID:10471706; cv-c<06951> (recessive)
- PdL14B1: PdL14B1<PdL14B1> (recessive) PMID:11454765
- lmgA: lmgA<03424> (recessive) PMID:10471706; lmgA<03424> (recessive)
- l(2)SH0006: l(2)SH0006<SH0006> (recessive)
- l(1)TK203 (lethal (1) TK203): l(1)TK203<1> (recessive) PMID:1516819
- l(2)SH0174: l(2)SH0174<SH0174> (recessive)
- Dp1: Dp1<15.1> (embryonic stage, non-rescuable maternal effect, recessive) PMID:15380062; Dp1<15.1> (recessive) PMID:15380062
- l(3)S104018b: l(3)S104018b<S104018b> (recessive) PMID:9409831; l(3)S104018b<S104018b> (recessive)
- l(1)G0369: l(1)G0369<G0369> (recessive)
- l(1)A106.1F1: l(1)A106.1F1<A106.1F1> (recessive)
- l(3)00707: l(3)00707<00707> (recessive)
- Naa15-16: Naa15-16<G0311b> (prepupal stage); Naa15-16<G0311b> (recessive); Naa15-16<G0311b> (pupal stage); 2 more
- caup: caup<DFM1> (recessive) PMID:8892233; caup<L8> (recessive) PMID:1627479; caup<DFM2> (recessive) PMID:8892233
- l(3)S096512: l(3)S096512<S096512> (recessive) PMID:9409831
- l(2)26Cf: l(2)26Cf<1> (recessive) PMID:6414883
- E(br)333: E(br)333<Ebr333> (larval stage, recessive) PMID:14668390; E(br)333<Ebr333> (embryonic stage, recessive) PMID:14668390
- l(2)SH1166: l(2)SH1166<SH1166> (recessive)
- l(2)SH0677: l(2)SH0677<SH0677> (recessive)
- 2L3298: 2L3298<2L3298> (recessive) PMID:17603108
- l(2)00329: l(2)00329<00329> (recessive)
- Rnmt: Rnmt<2> (recessive) PMID:115744; Rnmt<4> (recessive) PMID:115744; Rnmt<1> (recessive) PMID:115744; 5 more
- l(2)46DEc (lethal (2) 46DEc): l(2)46DEc<330> (recessive) PMID:7556894; l(2)46DEc<58> (recessive) PMID:7556894; l(2)46DEc<300> (recessive) PMID:7556894; 9 more
- PolG1: PolG1<2> (recessive) PMID:115744; PolG1<Q1009A> (recessive) PMID:30022066; PolG1<3> (recessive) PMID:115744; 3 more
- l(3)SH043: l(3)SH043<SH043> (recessive)
- E(Pc): E(Pc)<1> (recessive); E(Pc)<2> (recessive) PMID:9475733; E(Pc)<2> (recessive) PMID:8005412; 1 more
- ss: ss<aBR30-71> (recessive) PMID:1358056; ss<Kemphues> (recessive) PMID:1358056; ss<aHR> (recessive) PMID:1358056; 2 more
- l(3)AS69: l(3)AS69<1> (recessive)
- l(2)k13116: l(2)k13116<k13116> (recessive)
- l(1)5-39-1: l(1)5-39-1<unspecified> (recessive)
- stg: stg<ry129> (recessive) PMID:1849859; stg<01235> (recessive) PMID:10471706; stg<S108310b> (recessive) PMID:9409832; 42 more
- l(2)DB4 (lethal (2) DB4): l(2)DB4<E3.2> (recessive) PMID:11668674; l(2)DB4<1> (recessive) PMID:11668674
- upSET: upSET<Δ.DsRed+> (recessive) PMID:28064188
- l(3)84Ed: l(3)84Ed<1> PMID:1901816
- l(3)S002309: l(3)S002309<S002309> (recessive)
- Sod1: Sod1<X-39> PMID:25339624; Sod1<n1> (recessive) PMID:9809435
- l(2)SH0775: l(2)SH0775<SH0775> (recessive)
- l(3)rP047: l(3)rP047<rP047> (recessive) PMID:10471706; l(3)rP047<rP047> (recessive)
- l(2)SH0674: l(2)SH0674<SH0674> (recessive)
- RpL36: RpL36<G0471> (recessive); RpL36<PG29> (recessive) PMID:11744370
- l(2)Mass (Massachusetts): l(2)Mass<unspecified> (recessive)
- l(2)SH2288: l(2)SH2288<SH2288> (recessive)
- Vrp1: Vrp1<f06715> PMID:20701765
- l(2)SH1284: l(2)SH1284<SH1284> (recessive)
- l(3)S066610b: l(3)S066610b<S066610b> (recessive) PMID:9409831
- ps (pasilla): ps<10615> (recessive) PMID:10471706; ps<10615> (recessive)
- D1: D1<EP473> (recessive) PMID:12068969
- l(3)S084013b: l(3)S084013b<S084013b> (recessive) PMID:9409831
- l(3)S045902: l(3)S045902<S045902> (recessive)
- trx: trx<B11> (recessive) PMID:1516820; trx<B11> (recessive) PMID:7900984; trx<M17> (recessive, heat sensitive) PMID:1516820; 61 more
- CG6330: CG6330<CB03223> PMID:17194782
- aph-1: aph-1<AD25> PMID:8100740; aph-1<AD25> PMID:8001779; aph-1<D35> PMID:12771124; 2 more
- l(3)ry84: l(3)ry84<1> (recessive) PMID:1849859
- l(3)S085212: l(3)S085212<S085212> (recessive)
- Sulf1 (Sulfated): Sulf1<UAS.cKa> PMID:16966419
- l(2)42Cb: l(2)42Cb<1C4> (recessive)
- POSH: POSH<k11507> (recessive); POSH<k15512> (recessive) PMID:10471706; POSH<k15512> (recessive); 3 more
- l(2)k09501: l(2)k09501<k09501> (recessive) PMID:9491068; l(2)k09501<k09501> (recessive) PMID:10471706
- l(2)SH1156: l(2)SH1156<SH1156> (recessive)
- l(2)SH0338: l(2)SH0338<SH0338> (recessive)
- ush: ush<VX22> (recessive) PMID:9367989; ush<TgR+1> (recessive) PMID:9367989
- l(2)k16204: l(2)k16204<k16204> (recessive); l(2)k16204<k16204> (recessive) PMID:10471706
- l(2)23Da: l(2)23Da<A5-2> (recessive); l(2)23Da<A9-4> (recessive)
- mtg: mtg<S084910b> (recessive) PMID:9409831; mtg<S084910b> (recessive)
- edl: edl<k06602> (recessive) PMID:10471706; edl<k06602> (recessive); edl<k06602> (recessive) PMID:11357138; 4 more
- l(3)63Fd: l(3)63Fd<C16> (recessive); l(3)63Fd<A21> (recessive); l(3)63Fd<unspecified> (recessive) PMID:7789770
- l(3)S027607: l(3)S027607<S027607> (recessive)
- l(2)24EFe (lethal (2) 24EFe): l(2)24EFe<1> (recessive)
- l(2)2D8: l(2)2D8<2D8> (recessive) PMID:10101121; l(2)2D8<9B9> (recessive) PMID:10101121
- l(1)10Bo: l(1)10Bo<1> (recessive) PMID:2499512
- l(1)16-1-27: l(1)16-1-27<16-1-27> (recessive)
- l(3)S098905b: l(3)S098905b<S098905b> (recessive) PMID:9409831
- l(1)5PP1: l(1)5PP1<1> (recessive) PMID:2499512; l(1)5PP1<1> (germline clone, maternal effect, recessive) PMID:2499512
- Nuf2: Nuf2<SH2276> (recessive); Nuf2<SH2276> (recessive) PMID:12586707
- CtsL4: CtsL4<29> (recessive) PMID:12618403
- sw: sw<T126> (recessive) PMID:6415474; sw<M154> (recessive) PMID:6415474; sw<M132> (recessive) PMID:6415474; 7 more
- CG10565: Zrf1<148> PMID:41144510; Zrf1<242> PMID:41144510; Zrf1<018> PMID:41144510; 2 more
- l(2)k13805: l(2)k13805<k13805> (recessive) PMID:10471706; l(2)k13805<k13805> (recessive)
- Ctr9: Ctr9<KO> PMID:27678520
- Set1: Set1<G5> PMID:22048023; Set1<G12> PMID:22048023; Set1<Z480> PMID:22048023
- S(CycE[JP])42S12: S(CycE<JP>)42S12<42S12> (recessive) PMID:15454540
- Pi4KIIIalpha (Phosphatidylinositol 4-kinase III alpha): Pi4KIIIα<6> (recessive) PMID:4624778; Pi4KIIIα<M11> (recessive) PMID:6415474; Pi4KIIIα<M52> (recessive) PMID:6415474; 95 more
- l(1)I32b6: l(1)I32b6<1>
- l(2)SH0123: l(2)SH0123<SH0123> (recessive)
- Su(Pc)37D: Su(Pc)37D<1> (recessive) PMID:3141923
- l(1)54B2: l(1)54B2<MR> (recessive) PMID:6815525
- l(3)84Ff: l(3)84Ff<1> PMID:1901816; l(3)84Ff<2> PMID:1901816
- NimC3: NimC3<k00811> (recessive) PMID:10471706; NimC3<CH59> (recessive) PMID:408228; NimC3<k00811> (recessive); 1 more
- l(2)47A9-5: l(2)47A9-5<TH32> (recessive); l(2)47A9-5<BM183> (recessive); l(2)47A9-5<TH24> (recessive); 1 more
- l(1)7Ch: l(1)7Ch<1> (recessive) PMID:2499512
- l(2)W6 (lethal (2) W6): l(2)W6<unspecified> (recessive) PMID:10498683
- krk (krake): krk<2L-333-27> (recessive); krk<2L-333-27> (embryonic stage, germline clone, non-rescuable maternal effect, recessive)
